# MKNK1 (MAPK interacting serine/threonine kinase 1)

Organism: Homo sapiens
Source: KEA3, BioGRID 2021 library
Content: binding partners from BioGRID

Interacting proteins (40):
MAPK3, SPRY2, RNASEH2B, TRIM25, MYH13, HIPK2, PAK2, MAPK1, CREM, HSP90AB1, MAPK11, PRKDC, RCN3, PDK1, EGLN3, CREBBP, XPO1, KIF1C, BOD1L1, ATXN3, EIF4E, HGS, DNAJC7, RAB5A, PPIA,
FANCA, MOV10, LLGL2, MAPK14, EIF4G3, EIF4G1, UBE2D1, ID1, TNIP2, PARD6B, PHAX, KIF18A, APP, EIF4G2, DDAH2
